# Activated CD8+ T cell, Cerebrospinal fluid

Organism: Homo sapiens
Source: CellMarker 2.0
Tissue: Cerebrospinal fluid
Condition: normal

Marker genes (3):
- CCL5 (C-C motif chemokine ligand 5): experiment (PMID 34504491)
- CD8A (CD8 subunit alpha): experiment (PMID 34504491)
- CD8B (CD8 subunit beta): experiment (PMID 34504491)

Cell Ontology: CL:0000625
Papers: The Role of Hemoglobin Subunit Delta in the Immunopathy of Multiple Sclerosis: Mitochondria Matters. Frontiers in immunology 2021 (PMID 34504491)
